Transcription factor: ZNF474 (zinc finger protein 474)
Species: Homo sapiens
Database: ChEA3 tissue library, innate immunity
Content: genes co-expressed with the factor in samples of this tissue

Co-expressed genes (300):
TVP23C-CDRT4, FAM81B, FSIP1, CFAP43, ODAD4, HSPA4L, CCDC181, MLF1, PIEZO2, DNALI1, MAL2, BMP5, UBFD1, MKRN4P, CACYBPP2, NEK11, CRIP2, TCEAL9, DRC1, TCEAL5, ARMCX3, LNX1, AFAP1, SLIT2, FUBP3,
CFAP91, GRM8, FAM184A, CADM2, KCNT2, NPTX2, CDR1, DTNA, TAC1, PDE1C, ARHGAP39, JAM3, FSTL5, C1orf198, CDC42BPA, PCDHA11, PARD3, BMS1P10, CFAP45, TSPYL4, CANX, TUSC3, TH, MMP16, ADGRV1,
SH3BGRL2, UCHL1, FAM168B, PCDH17, TMEM200C, ARMC3, BMERB1, EN2, MID1, BEX2, CPNE4, C14orf132, HNRNPA3P6, UBE2H, SCN8A, DSCAM, DST, MOB4, TUBB3, GRIN2A, FAT1, ALPK2, KCNN3, GUCY1A2, YES1,
UNC119B, EDIL3, PTPRR, MAGI2, HSPA12A, PCDH10, PHF21B, RHBDL3, ELAVL3, YWHAE, FRMD5, CNTNAP2, CIMAP3, SGCE, GNG3, ZCCHC12, PCDHB10, TCEAL7, FHL1, PGM2L1, NCAM2, FGF1, PPFIA3, MLLT11, ZNF711,
PCDHA12, RABGAP1, NGRN, RALYL, OLFM3, WASF1, MAPK8IP1, CADM4, DIP2C, FAM171B, CA3, ZMAT4, SMARCA1, TRPC1, COL27A1, MEST, TMEFF2, CFAP126, GAP43, CTTN, TP53BP1, SPARC, BEX1, CERS1, LRCH2,
TEAD1, LCA5, CACHD1, SYNM, SLC25A4, PREPL, TDRP, SULT4A1, MEIS3, RUFY3, PCDHB2, BEX5, ARMH4, PDE3A, IGF2BP2, TJP1, GNL1, NAP1L2, PCDHA6, PTK2, CLSTN2, SEC63, ID4, ZNF536, PCDHB15,
SPOCK1, KIF5A, PLXNB1, NES, SUCO, PAFAH1B1, DZIP1, AMPH, TOX3, YLPM1, NKAIN4, LAPTM4B, PEG3, ENKUR, USP31, KCND2, MYH7, CPE, FRMD3, RBM24, DNAH5, C22orf46P, TTLL7, SMC3, PNMA8A,
PCDH7, FAT4, C6orf118, MTURN, ELN, TSPAN6, ZNRF3, PRICKLE2, PCDH8, SGCB, TRARG1, SORBS2, HS6ST3, DBN1, ADAM23, AC011043.1, SNAP25, NECTIN3, GPC1, NAP1L3, CETN2, WLS, MAP9, CFAP96, UBE2O,
STMN4, PRKCI, PCDHB5, VAT1L, ZNF300, IL17D, NRG3, HNRNPA2B1, SPTBN1, RND3, KIFAP3, IGDCC4, KIF3C, ZFYVE9, CNTN2, CLCN3, DYNC1LI2, NWD2, SCRN1, IGF1R, EPHA4, ENAH, CASD1, CNTN1, SNAP91,
CASK, AKAP6, GPRASP2, NEO1, FMN2, ZNF423, DNER, CHGA, SLC6A15, MYH15, UNC5D, TERF2IP, CCDC102B, MAGED4B, ZMYND11, PLS3, MAPK4, EPB41L4B, CXADR, CLIP3, RSPH1, DCLK1, SYT11, CELF6, CADPS,
LRP6, EPHA5, RP3-403A15.5, SDK1, NME5, WNT3, IRS1, PTPN21, IFT57, CAP2, TNKS, UNCX, ROBO1, CTNNA3, BCHE, NCBP2, PCLO, MEX3B, ELAVL2, ALKBH5, TGFB2, NCAN, AQP4, CACNA1B, CEBPG,
YAP1, PPM1E, NUCLEOLIN, FZD10, GRIA4, KLHDC10, NOL4, SORBS1, RSF1, ABCB6, AXIN2, SERP2, CFDP1, MTX3, TMEM47, ANKRD50, SV2A, GALNT13, AMOTL1, CHD3, SALL3, AASS, GNG4, PREX2, KIF1A
